# mmu-miR-140-3p

Organism: Mus musculus
Source: RegNetwork

Targets (61):
Adam10, Adamts5, Ago4, Aldh1a3, Arhgap17, Arid2, Arid5a, Atp1b1, Calcrl, Ctsd, Cyb5r4, Dapp1, Dazap2, Dnm1, Dtd1, Edc4, Gga1, Git1, Hbp1, Ino80d, Jtb, Kansl1, Kcnh2, Klf4, Kmt5b,
Map1lc3a, Mark3, Mecp2, Mep1a, Mllt3, Myb, Ndst1, Nova2, Nr2f2, Nsd3, Onecut2, Pcdh17, Pcdh8, Peli1, Phf6, Plekha1, Plekhg3, Pou3f3, Ppp2r5c, Ptch1, Pten, Rab21, Rbfox2, Relch, Rrp12,
Schip1, Septin6, Skil, Smc6, Spry4, Srgap3, Ttn, Unc5c, Wdfy1, Zdhhc17, Zfp276
